# Salicylic Acid

Organism: Homo sapiens
Source: Harmonizome dataset CTD Gene-Chemical Interactions
Set type: chemical
Association: gene-chemical associations by manual literature curation
Measurement: association by literature curation

A monohydroxybenzoic acid that is benzoic acid with a hydroxy group at the ortho position. It is obtained from the bark of the white willow and wintergreen leaves. (Chemical Entities of Biological Interest Ontology, CHEBI_16914)

Genes (19):
MPO IL1A SIRT1 AKR1C1 UGT1A3 ASIC3 SLC22A11 SLC22A6 IL4 SLC22A9 RELA SLC22A7 UGT1A8 UGT1A10 AKR1C3 NOS3 AKR1C2 CXCL2 UGT1A7

Link: http://ctdbase.org/detail.go?type=chem&acc=D020156
